Organism: Homo sapiens
Source: Enrichr library GWAS Catalog 2025
Set type: genes mapped to variants associated with a trait
Resource: https://www.ebi.ac.uk/gwas

Genes (9):
- ADCY8 (adenylate cyclase 8)
- DERA (deoxyribose-phosphate aldolase)
- LDAH (lipid droplet associated hydrolase)
- PELI2 (pellino E3 ubiquitin protein ligase family member 2)
- PPCDC (phosphopantothenoylcysteine decarboxylase)
- RIMS1 (regulating synaptic membrane exocytosis 1)
- TENT4A (terminal nucleotidyltransferase 4A)
- TMTC1 (transmembrane O-mannosyltransferase targeting cadherins 1)
- VPS50 (VPS50 subunit of EARP/GARPII complex)

Set: ADVERSE RESPONSE TO CHEMOTHERAPY (AMENORRHEA) IN BREAST CANCER
